Organism: Gallus gallus
Source: Gene Ontology annotations
Aspect: molecular function
Evidence codes: IBA biological aspect of ancestor; IEA electronic annotation

Genes annotated directly (1):
- REEP2: enables, IBA; IEA

GO term: taste receptor binding
Binding to a taste receptor.
Identifier: GO:0031883
Parent terms: is a G protein-coupled receptor binding
